regulation of membrane repolarization (GO:0060306)
Mus musculus, miEAA, GO Annotations indirect mature

microRNAs (61):
- mmu-miR-106a-5p
- mmu-miR-106b-5p
- mmu-miR-124-3p
- mmu-miR-1264-3p
- mmu-miR-136-5p
- mmu-miR-15a-5p
- mmu-miR-17-5p
- mmu-miR-1897-5p
- mmu-miR-1954
- mmu-miR-19b-3p
- mmu-miR-1b-5p
- mmu-miR-20a-5p
- mmu-miR-20b-5p
- mmu-miR-223-3p
- mmu-miR-24-3p
- mmu-miR-26a-5p
- mmu-miR-297a-5p
- mmu-miR-297b-3p
- mmu-miR-323-3p
- mmu-miR-324-3p
- mmu-miR-33-5p
- mmu-miR-340-5p
- mmu-miR-34b-5p
- mmu-miR-362-5p
- mmu-miR-365-3p
- mmu-miR-381-3p
- mmu-miR-3969
- mmu-miR-448-3p
- mmu-miR-466a-3p
- mmu-miR-466b-3p
- mmu-miR-466c-3p
- mmu-miR-466d-3p
- mmu-miR-466d-5p
- mmu-miR-466e-3p
- mmu-miR-466h-5p
- mmu-miR-466i-5p
- mmu-miR-466j
- mmu-miR-466k
- mmu-miR-466l-5p
- mmu-miR-466m-3p
- mmu-miR-466m-5p
- mmu-miR-466n-3p
- mmu-miR-466n-5p
- mmu-miR-466o-3p
- mmu-miR-466p-3p
- mmu-miR-467g
- mmu-miR-488-3p
- mmu-miR-5101
- mmu-miR-5126
- mmu-miR-539-3p
- mmu-miR-669b-5p
- mmu-miR-669f-3p
- mmu-miR-669g
- mmu-miR-669i
- mmu-miR-669j
- mmu-miR-669m-3p
- mmu-miR-669m-5p
- mmu-miR-741-3p
- mmu-miR-7b-5p
- mmu-miR-9-5p
- mmu-miR-93-5p
